Organism: Homo sapiens
Source: ChIP-Atlas target genes
Method: ChIP-seq peaks within 1 kb of the transcription start site, averaged over public experiments; at most 1,000 genes are listed

Genes ranked by mean peak score (48):
MPHOSPH8 MTRNR2L9 CRYBB2 ILF2 H4C8 PAXBP1 MTRNR2L2 RAPH1 NCOR1 MTRNR2L10 NANOG RGPD2 RGPD1 MTRNR2L8 MTRNR2L6 NANOGP8 SLC2A14 HNRNPA2B1 CBX3 KCNIP4 ZMYM3 H3-3B NOC4L DDX51 TOB1
PSMD6 NCOA3 PRMT6 BAIAP2L2 WDR74 PPM1D GPHRA SRSF7 SSNA1 ANAPC2 PRMT9 UBE2S TRIM25 H4C15 H4C14 PLK2 H2AX H1-10 SIRT4 H4C11 TUBD1 RPS6KB1 MYC

Factor: TDRD3 (tudor domain containing 3)
